# ciliary tip

Organism: Homo sapiens
Source: Harmonizome dataset GO Cellular Component Annotations 2015
Set type: cellular component

Part of the cilium where the axoneme ends. The ciliary tip has been implicated in ciliary assembly and disassembly, as well as signal transduction. (Gene Ontology, GO_0097542)

Genes (43):
- CILK1 (ciliogenesis associated kinase 1)
- CYLD (CYLD lysine 63 deubiquitinase)
- DYNC2H1 (dynein cytoplasmic 2 heavy chain 1)
- DYNC2I1 (dynein 2 intermediate chain 1)
- DYNC2I2 (dynein 2 intermediate chain 2)
- DYNC2LI1 (dynein cytoplasmic 2 light intermediate chain 1)
- DYNLL1 (dynein light chain LC8-type 1)
- DYNLL2 (dynein light chain LC8-type 2)
- DYNLRB1 (dynein light chain roadblock-type 1)
- DYNLRB2 (dynein light chain roadblock-type 2)
- GLI1 (GLI family zinc finger 1)
- GLI2 (GLI family zinc finger 2)
- GLI3 (GLI family zinc finger 3)
- IFT122 (intraflagellar transport 122)
- IFT140 (intraflagellar transport 140)
- IFT172 (intraflagellar transport 172)
- IFT20 (intraflagellar transport 20)
- IFT22 (intraflagellar transport 22)
- IFT25 (intraflagellar transport 25)
- IFT27 (intraflagellar transport 27)
- IFT38 (intraflagellar transport 38)
- IFT43 (intraflagellar transport 43)
- IFT46 (intraflagellar transport 46)
- IFT52 (intraflagellar transport 52)
- IFT54 (intraflagellar transport 54)
- IFT56 (intraflagellar transport 56)
- IFT57 (intraflagellar transport 57)
- IFT70B (intraflagellar transport 70B)
- IFT74 (intraflagellar transport 74)
- IFT80 (intraflagellar transport 80)
- IFT81 (intraflagellar transport 81)
- IFT88 (intraflagellar transport 88)
- KIF3A (kinesin family member 3A)
- KIF3B (kinesin family member 3B)
- KIF3C (kinesin family member 3C)
- KIF7 (kinesin family member 7)
- KIFAP3 (kinesin associated protein 3)
- SMO (smoothened, frizzled class receptor)
- SUFU (SUFU negative regulator of hedgehog signaling)
- TTC21B (tetratricopeptide repeat domain 21B)
- ULK3 (unc-51 like kinase 3)
- WDR19 (WD repeat domain 19)
- WDR35 (WD repeat domain 35)

Link: http://amigo.geneontology.org/amigo/term/GO:0097542
